Organism: Sus scrofa
Source: Gene Ontology annotations
Aspect: molecular function
Evidence codes: IEA electronic annotation

Genes annotated directly (1):
- DUS3L: enables, IEA

GO term: mRNA dihydrouridine synthase activity
Catalysis of the reaction: mRNA-uracil + NAD(P)+ = mRNA-dihydrouridine + NAD(P)H+ + H+.
Identifier: GO:0106414
Parent terms: is a RNA dihydrouridine synthase activity
